Organism: Homo sapiens
Source: ChEA3 tissue library, upper GI
Content: genes co-expressed with the factor in samples of this tissue

Co-expressed genes (300):
NMNAT1P1, RP11-93K22.1, RPS3AP30, RP11-326E7.1, FABP5P10, SKP1P1, USP8P1, EID2B, OTOG, FABP5P1, HSD17B2, H3C9P, GPSM3, OPCML, JPH1, EPDR1, PLPPR4, SLC12A8, RPL23AP83, RPL23AP46, SEMA4D, LIMCH1, SYCP1, RP1-309K20.6, AC138517.4,
EDNRB, HSPA8P1, INSC, RP11-397P13.7, TP53, AL645728.1, RP11-266I3.1, DIRAS3, PWWP3B, MTUS2, CMTM5, EXOC6, TUBA8, STC1, ENO4, RPL7P59, ZNF385D, CCDC102B, VWC2, RP11-151H2.3, LEPROTL1, FLRT1, SPHAR, HTR7P1, STRA6,
LYPD4, GDAP2, RP11-51L5.5, KLHL18, GNAZ, FZR1, WDR35, HOXA2, AC012671.2, FGF9, CCL2, ACTR10, C1orf216, SALL1, ZSCAN18, VRTN, RPL10P3, MSL2, BCORL1, LINC03043, PRF1, EDDM3A, NIT2, PIGPP2, NKX2-4,
NATP, RP11-474C8.5, THAP12P6, CTC-281F24.2, RP11-1348G14.7, PELI1, MTNR1A, MTND5P5, FAM27E2, FGF17, AC008264.4, AC018892.3, MAPRE3, RP11-241F15.10, TREML2, ETF1P1, LY6G5C, RP11-289I10.2, CFAP141, SDAD1P1, RP11-420H19.3, FAM89B, HHLA2, PRR9, RP1-161N10.1,
PGM1, ERLIN2, C21orf91, XXBAC-BPG32J3.22, SMIM29, CDKL4, NUDT16, SPMIP4, SHTN1, CFAP144P1, TRIM51, CRYBB3, GPSM1, POTEB3, RPS20P24, RPL12P34, KLHL23, BACC1, SELENOS, PPIAL4A, SEMA3E, FAM153A, CLEC14A, RP11-404O13.4, BANF1P1,
NFE2L2, PRMT8, LCNL1, CH25H, RPL18AP3, MYO18B, RSPH14, POGLUT3, VWA7, RP11-795F19.5, CPSF7, WNT5B, RP3-347M6.1, ACAA1, PRAMEF14, RP11-306I1.1, PGRMC2, C19orf25, PANK4, STAC2, SMIM31, CNTN3, TAF7, NANOGP1, WSB1,
PLCH1, EPHA3, FAM185BP, PRSS54, LYARP1, RPS15P9, DNAJC19P5, FOXH1, CTNND2, TMEM216, ZCCHC2, RPS4XP23, SERPINE3, CCDC127, DELEC1, FCRL1, BTG3P1, KLHL3, RP11-390K5.1, TM2D2, CYFIP1, UIMC1, IL15, POTEH, H2AJ,
RP1-102G20.2, SLC9A9, HNRNPA1P57, FAM234A, FAR2P2, CADPS2, AC017081.1, AC017081.3, KDM2B, TSC22D2, RP11-64K12.1, FAM231D, C11orf98, RYR3, CACYBPP1, SIRPD, TBC1D4, OR14C36, CHD5, RPS10P20, LSM8, DUTP3, FAM238B, OGFOD1P1, PRDX2P1,
RHOT1P3, VSTM2A, CA10, CTD-3105H18.4, RP11-420J11.1, IFI35, AC006994.3, MSH4, LMF1, RTN3P1, HRH2, RP11-745O10.4, RP11-777J24.1, CLEC18C, GNAI1, PCDHA3, P4HA1, FAM106A, NFKBIA, RP3-418A9.3, BMAL1, CCDC200, ARHGAP30, CCL27, RBM22,
RAB18, C1orf105, CERT1, AL136097.1, NUPR2, CACNA2D3, TMEM218, ZNF518B, HERPUD2, POFUT4, TRIM35, HSPA8P18, RALYL, FAM227A, DRGX, SLC25A16, HPX, LRRC37A7P, CELF4, ZNF440, TECPR2, YAF2, CARTPT, IFIT1B, KRT18P17,
ZNF432, C1QTNF7, ATP6AP1, CNTNAP2, DNAJC17, DSCR8, COL4A6, S100PBP, KIAA0319L, ZNF766, CELSR3, RPL32P29, ATOSA, DYNC1I1, NOL7, AC010677.5, RMDN1, VAMP1, C16orf86, TIMM9P2, SPATA1, NAA80, CLIP2, ZNF804A, ARHGAP10,
POLE4, VPS33A, AP000275.65, GCNT1P3, PNMA8A, NPM1P33, RP11-188C12.2, DAND5, RP11-734E19.1, SMAD5, HRK, RPL7AP30, ADGRL3, RP3-455J7.3, B4GALT6, TNFRSF25, KPNA6, SHANK1, PTGS2, MRE11, ECHDC3, RP11-466F5.6, RPL23AP21, ANAPC4, ZNF385C

Transcription factor: LIN28B (lin-28 RNA binding posttranscriptional regulator B)
